# MP_ABSENT_PARAXIAL_MESODERM

Organism: Mus musculus
Source: MSigDB 2026.2.Mm, Mammalian Phenotype Ontology

absence or loss of the mesoderm normally found at either side of the midline embryonic notochord that, on segmentation, forms the paired somites.

Members (7):
- Mesp2 (mesoderm posterior 2)
- Msgn1 (mesogenin 1)
- Mesp1 (mesoderm posterior 1)
- Mecom (MDS1 and EVI1 complex locus)
- Drap1 (DR1 associated protein 1)
- Ddx11 (DEAD/H box helicase 11)
- Lrp6 (low density lipoprotein receptor-related protein 6)

Exact source: MP:0012184
